# FEC protocol

Organism: Homo sapiens
Source: Harmonizome dataset CTD Gene-Chemical Interactions
Set type: chemical
Association: gene-chemical associations by manual literature curation
Measurement: association by literature curation

Genes (10):
ERBB2 IFNG IL2 IL4 KRT18 MKI67 PTGS2 TOP2A TP53 TYMP

Link: http://ctdbase.org/detail.go?type=chem&acc=C052498
